Organism: Homo sapiens
Source: Harmonizome
curated annotations of genes with biological processes

regulation of 1-phosphatidylinositol 4-kinase activity: CD81
  Any process that modulates the activity of the enzyme 1-phosphatidylinositol 4-kinase. (Gene Ontology, GO_0043126)
branching involved in open tracheal system development: FOXF1
  The process in which the anatomical structures of branches in the open tracheal system are generated and organized. (Gene Ontology, GO_0060446)
cerebellar granule cell precursor tangential migration: PLXNA2
  The early migration of granule cell precursors in which cells move orthogonal to the direction of radial migration and ultimately cover the superficial zone of the cerebellar primordium. (Gene Ontology, GO_0021935)
heparan sulfate proteoglycan biosynthetic process, enzymatic modification: HS3ST3B1, HS3ST5, HS6ST1, HS6ST2, HS6ST3
  The modification, often by sulfation, of sugars incorporated into heparan sulfate after polymerization. (Gene Ontology, GO_0015015)
maintenance of granzyme b location in t cell secretory granule: SRGN
  A process in which the protease granyme B is maintained in a secretory granule in a T cell and prevented from moving elsewhere. (Gene Ontology, GO_0033382)
positive regulation of histone h3-k9 dimethylation: DMRTC2
  Any process that activates or increases the frequency, rate or extent of histone H3-K9 dimethylation. (Gene Ontology, GO_1900111)
negative regulation of plasma membrane long-chain fatty acid transport: AKT1, AKT2, IRS2, THBS1
  Any process that decreases the rate, frequency or extent of plasma membrane long-chain fatty acid transport. Plasma membrane long-chain fatty acid transport is the directed movement of long-chain fatty acids across the plasma membrane. (Gene Ontology, GO_0010748)
negative regulation of t-helper 2 cell differentiation: BCL6, HLX, SOCS5
  Any process that stops, prevents, or reduces the frequency, rate or extent of T-helper 2 cell differentiation. (Gene Ontology, GO_0045629)
positive regulation of semaphorin-plexin signaling pathway: HAND2
  Any process that activates or increases the frequency, rate or extent of semaphorin-plexin signaling pathway. (Gene Ontology, GO_2001262)
regulation of nucleotide-binding oligomerization domain containing 1 signaling pathway: PELI3, TLR4, TNFAIP3
  Any process that modulates the frequency, rate, or extent of the nucleotide-binding oligomerization domain containing 1 (NOD1) pathway. (Gene Ontology, GO_0070428)
negative regulation of cellular amine catabolic process: ATP2B4
  Any process that stops, prevents, or reduces the frequency, rate or extent of the chemical reactions and pathways leading to the breakdown of amines. (Gene Ontology, GO_0033242)
regulation of granulocyte macrophage colony-stimulating factor biosynthetic process: CD80, FCER1A, IL17F, SYK
  Any process that modulates the frequency, rate or extent of the chemical reactions and pathways resulting in the formation of granulocyte macrophage colony-stimulating factor. (Gene Ontology, GO_0045423)
positive regulation of retinoic acid receptor signaling pathway: ASXL1, CTBP2, ESR1, NR2C1, TRIM16
  Any process that activates or increases the frequency, rate or extent of retinoic acid receptor signaling pathway activity. (Gene Ontology, GO_0048386)
negative regulation of catagen: CDH3
  Any process that stops, prevents, or reduces the frequency, rate or extent of catagen, the regression phase of the hair cycle. (Gene Ontology, GO_0051796)
negative regulation of nephron tubule epithelial cell differentiation: IFNG, OSR1, STAT1
  Any process that decreases the frequency, rate or extent of nephron tubule epithelial cell differentiation. (Gene Ontology, GO_0072183)
positive regulation of neurotrophin production: HAP1
  Any process that activates or increases the frequency, rate, or extent of production of a neurotrophin. (Gene Ontology, GO_0032901)
anterior/posterior pattern specification involved in ureteric bud development: BMP4
  The developmental process that results in the creation of defined areas or spaces within the ureteric bud along the anterior/posterior axis to which cells respond and eventually are instructed to differentiate. (Gene Ontology, GO_0072099)
regulation of cd4-positive, alpha-beta t cell costimulation: TNFSF4
  Any process that modulates the frequency, rate or extent of CD4-positive, alpha-beta T cell costimulation. (Gene Ontology, GO_1900279)
positive regulation of cell adhesion molecule production: IL1B
  Any process that increases the rate, frequency or extent of cell adhesion molecule production. Cell adhesion molecule production is the appearance of a cell adhesion molecule as a result of its biosynthesis or a decrease in its catabolism. (Gene Ontology, GO_0060355)
regulation of inward rectifier potassium channel activity: CAV1, KCNE2, KCNJ1
  Any process that modulates the frequency, rate or extent of inward rectifier potassium channel activity. (Gene Ontology, GO_1901979)
l-lysine catabolic process to acetyl-coa via l-pipecolate: PIPOX
  The chemical reactions and pathways resulting in the breakdown of L-lysine into other compounds, including acetyl-CoA, via the intermediate L-pipecolate. (Gene Ontology, GO_0033514)
positive regulation of dipeptide transmembrane transport: CA2, SLC26A6
  Any process that activates or increases the frequency, rate or extent of dipeptide transmembrane transport. (Gene Ontology, GO_2001150)
negative regulation of intrinsic apoptotic signaling pathway in response to osmotic stress: ARHGEF2, BDKRB2, EPO, YBX3
  Any process that stops, prevents or reduces the frequency, rate or extent of intrinsic apoptotic signaling pathway in response to osmotic stress. (Gene Ontology, GO_1902219)
regulation of mesenchymal cell apoptotic process involved in mesonephric nephron morphogenesis: HNF1B
  Any process that modulates the occurrence or rate of mesenchymal stem cell death by apoptotic process that contributes to the shaping of the nephron in the mesonephros. (Gene Ontology, GO_0061295)
positive regulation of vascular endothelial growth factor signaling pathway: ADAMTS3, CCBE1, MYO1C
  Any process that activates or increases the frequency, rate or extent of vascular endothelial growth factor signaling pathway. (Gene Ontology, GO_1900748)
regulation of nucleotide-binding oligomerization domain containing 2 signaling pathway: PELI3, TLR4, TNFAIP3
  Any process that modulates the frequency, rate, or extent of the nucleotide-binding oligomerization domain containing 2 (NOD2) pathway. (Gene Ontology, GO_0070432)
negative regulation by host of symbiont molecular function: APCS, PTX3
  Any process in which an organism stops, prevents, or reduces the frequency, rate or extent of the functional activity of symbiont proteins. The symbiont is defined as the smaller of the organisms involved in a symbiotic interaction. (Gene Ontology, GO_0052405)
negative regulation of acetylcholine secretion, neurotransmission: HTR6
  Any process that stops, prevents, or reduces the frequency, rate or extent of the regulated release of acetylcholine. (Gene Ontology, GO_0014058)
nitrogen catabolite regulation of transcription: NR1H4
  A transcription regulation process in which the presence of one nitrogen source leads to the modulation of the frequency, rate, or extent of transcription of specific genes involved in the metabolism of other nitrogen sources. (Gene Ontology, GO_0090293)
positive regulation of cd4-positive, alpha-beta t cell proliferation: CD55, XCL1
  Any process that activates or increases the frequency, rate or extent of CD4-positive, alpha-beta T cell proliferation. (Gene Ontology, GO_2000563)

Collection: GO Biological Process Annotations
